Organism: Mus musculus
Source: miEAA, miRWalk GO mature

microRNAs (23):
mmu-miR-106b-5p, mmu-miR-124-3p, mmu-miR-126a-3p, mmu-miR-126a-5p, mmu-miR-150-5p, mmu-miR-155-5p, mmu-miR-15a-5p, mmu-miR-16-5p, mmu-miR-17-5p, mmu-miR-181a-5p, mmu-miR-184-3p, mmu-miR-19b-3p, mmu-miR-20a-5p, mmu-miR-20b-5p, mmu-miR-26b-5p, mmu-miR-297a-5p, mmu-miR-301b-3p, mmu-miR-324-3p, mmu-miR-340-5p, mmu-miR-425-5p, mmu-miR-7b-5p, mmu-miR-9-5p, mmu-miR-93-5p

microRNA set: GO0001944 vasculature development
